GO term: COP9 signalosome
Species: Bos taurus
Database: Gene Ontology annotations
Description: A protein complex that catalyzes the deneddylation of proteins, including the cullin component of SCF ubiquitin E3 ligase; deneddylation increases the activity of cullin family ubiquitin ligases. The signalosome is involved in many regulatory process, including some which control development, in many species; also regulates photomorphogenesis in plants; in many species its subunits are highly similar to those of the proteasome.
Identifier: GO:0008180
Synonyms: COP9 complex; CSN
Parent terms: is a nuclear protein-containing complex
Aspect: cellular component
Evidence codes: IBA biological aspect of ancestor; IEA electronic annotation; ISS sequence or structural similarity

Genes annotated directly (10):
- COPS2 (COP9 signalosome subunit 2): part of, IBA
- COPS4 (COP9 signalosome subunit 4): part of, IBA
- THEMIS (thymocyte selection associated): part of, ISS
- COPS3 (COP9 signalosome subunit 3): part of, IBA; IEA
- COPS9 (COP9 signalosome subunit 9): part of, ISS
- PLCG1 (phospholipase C gamma 1): part of, IEA; ISS
- COPS5 (COP9 signalosome subunit 5): part of, IBA; IEA
- GRAP (GRB2 related adaptor protein): part of, IBA
- COPS7B (COP9 signalosome subunit 7B): part of, IEA; IBA
- COPS6 (COP9 signalosome subunit 6): part of, IEA; IBA

Genes annotated directly: colocalizes with, IEA (11):
FLOT1 HSPA6 HSPA5 AMOT HSPA1L EPB41L2 TMOD1 NCKIPSD DCAF1 MYH9 BASP1

Genes annotated directly: part of, IEA (5):
COPS7A, GPS1, COPS8, LAT, GRB2
